# methoxamine

Organism: Rattus norvegicus
Source: DrugCentral

Targets (4):
- Adra1d (adrenoceptor alpha 1D): agonist; pKi 4.5; gpcr
- Adra2a (adrenoceptor alpha 2A): pIC50 5.44; gpcr
- Adra2b (adrenoceptor alpha 2B): pIC50 5.44; gpcr
- Adra2c (adrenoceptor alpha 2C): pIC50 5.44; gpcr
